Organism: Sus scrofa
Source: Gene Ontology annotations
Aspect: molecular function
Evidence codes: IBA biological aspect of ancestor; IEA electronic annotation; ISS sequence or structural similarity

Genes annotated directly (3):
- CYP1B1 (cytochrome P450 family 1 subfamily B member 1): enables, IBA; IEA
- CYP2E1 (cytochrome P450 family 2 subfamily E member 1): enables, IEA; IBA; ISS
- CYP2F1 (cytochrome P450 family 2 subfamily F member 1): enables, IBA; IEA

Genes annotated directly: enables, IBA (6):
- CYP2R1 (cytochrome P450 family 2 subfamily R member 1)
- A0A286ZQC2
- CYP2W1 (cytochrome P450 family 2 subfamily W member 1)
- LOC100739741 (cytochrome P450 2C23-like)
- CYP2C33 (cytochrome P450 family 2 subfamily C member 33)
- A0A8W4FII9

Genes annotated directly: enables, IEA; IBA (12):
- CYP2U1 (cytochrome P450 family 2 subfamily U member 1)
- CYP2J33 (cytochrome P450 family 2 subfamily J member 33)
- CYP2C297 (cytochrome P450 family 2 subfamily C member 297)
- CYP2G2 (cytochrome P450 family 2 subfamily G member 2)
- CYP2C301 (cytochrome P450 family 2 subfamily C member 301)
- CYP1A2 (cytochrome P450 family 1 subfamily A member 2)
- LOC110261221 (cytochrome P450 2J2)
- CYP2J93 (cytochrome P450 family 2 subfamily J member 93)
- CYP2B6B (cytochrome P450 family 2 subfamily B member 6B)
- CYP2C42 (cytochrome P450 family 2 subfamily C member 42)
- CYP2D6 (cytochrome P450 family 2 subfamily D member 6)
- CYP2J34 (cytochrome P450 family 2 subfamily J member 34)

Genes annotated directly: enables, IEA (24):
CYP2A19 A0A8W4FHR4 CYP4A23 CYP4A21 CYP17A1 LOC403333 CYP2S1 COQ6 CYP2C293 CYP2J35 CYP3A227 CYP3A22 CYP4A90 A0A8W4FKI0 CYP2C49 LOC110255311 A0A8W4FH73 CYP19A2 CYP3A29 CYP4A24 F1S3X0 CYP1A1 A0A5G2QCB1 CYP19A1

Further genes annotated to more specific terms (11):
- CYP21A1 (cytochrome P450 family 21 subfamily A member 1)
- CYP39A1 (cytochrome P450 family 39 subfamily A member 1)
- CYP46A1 (cytochrome P450 family 46 subfamily A member 1)
- CYP4V2 (cytochrome P450 family 4 subfamily V member 2)
- CYP51A1 (cytochrome P450 family 51 subfamily A member 1)
- CYP7A1 (cytochrome P450 family 7 subfamily A member 1)
- CYP7B1 (cytochrome P450 family 7 subfamily B member 1)
- CYP8B1 (cytochrome P450 family 8 subfamily B member 1)
- HMOX1 (heme oxygenase 1)
- HMOX2 (heme oxygenase 2)
- SQLE (squalene epoxidase)

GO term: oxidoreductase activity, acting on paired donors, with incorporation or reduction of molecular oxygen, reduced flavin or flavoprotein as one donor, and incorporation of one atom of oxygen
Catalysis of an oxidation-reduction (redox) reaction in which hydrogen or electrons are transferred from reduced flavin or flavoprotein and one other donor, and one atom of oxygen is incorporated into one donor.
Identifier: GO:0016712
Parent terms: is a monooxygenase activity; is a oxidoreductase activity, acting on paired donors, with incorporation or reduction of molecular oxygen
Child terms with annotated genes: heme oxygenase (decyclizing) activity (2); squalene monooxygenase activity (1); steroid 17-alpha-monooxygenase activity (1); steroid 21-monooxygenase activity (1); cholesterol 7-alpha-monooxygenase activity (1); sterol 12-alpha-hydroxylase activity (1); sterol 14-demethylase activity (1); taurochenodeoxycholate 6alpha-hydroxylase activity (1); cholesterol 24-hydroxylase activity (1); 24S-hydroxycholesterol 7-alpha-hydroxylase activity (2); 25-hydroxycholesterol 7-alpha-hydroxylase activity (1); arachidonate omega-hydroxylase activity (1); aromatase activity (3); estrogen 16-alpha-hydroxylase activity (2); estrogen 2-hydroxylase activity (1); fatty acid omega-hydroxylase activity (4); fatty acid omega-1 hydroxylase activity (2)
